Organism: Homo sapiens
Source: Harmonizome dataset DISEASES Text-mining Gene-Disease Association Evidence Scores 2025
Set type: disease
Association: gene-disease associations from automated text-mining of biomedical literature
Measurement: association by text-mining

Genes (172):
AMHR2, AMH, HSD17B3, LHCGR, SRD5A2, SRY, WT1, NR5A1, CYP17A1, INSL3, DHRS11, SRD5A1, CYP11A1, HSD3B1, AR, NR0B1, FSHR, STAR, CYP21A2, POMC, DMRT1, DHH, FSHB, WNT4, HSD3B2,
HSD17B1, RXFP2, GNRHR, GNRH1, SOX9, FOXL2, SRD5A3, NPHS2, CYP11B1, NPHS1, ANOS1, MAMLD1, LMX1B, PROKR2, TACR3, CYP19A1, BMP15, KISS1R, RSPO1, ZFPM2, GATA4, BMPR1A, NSMF, TAC3, CD2AP,
SHBG, BMPR1B, ACVR1, PRPH2, BPY2B, BPY2C, ACTN4, AKR1C3, PAX2, MAP3K1, PLCE1, BPY2, AKR1C2, ZFY, CBX2, PROK2, CYP11B2, HS6ST1, AKR1C4, WNT7A, DAZ1, REN, SOX3, DHCR7, INF2,
HSD17B6, PDSS2, KISS1, TGFB1, TSPY1, CHD7, SYNPO, HSD17B2, YIPF2, NR2F2, GPHRA, WNT9B, LHX9, DMRT2, HOXA13, PRL, COQ2, AVPR2, CTNNB1, KITLG, CDY2A, TRPC6, POR, STS, WDR73,
LHX1, NUP107, EMX2, FGFR1, USP9Y, NDNF, MC2R, TSPYL1, DHX37, DENND1A, BMP7, NANOS2, RHO, MYRF, DHRS9, SPRY4, GLI3, RBMY1A1, GDF9, KLHL4, PROP1, ZNF274, BMPER, FGF9, LHX3,
ACVR2B, SOX8, ADRA2B, SMARCAL1, KIRREL1, ALPP, ADRA2C, HSFY1, IL17RD, EBF3, DDX3Y, CYB5A, FEZF1, TNP2, GTF2A1L, NUP93, SULT1E1, SERPINA6, IGF1, SEMA3A, SEC24C, ARR3, FGF8, CFTR, MKRN3,
GLI2, ESR2, AFP, HOXA10, CDY1, ARRB2, SHOX, DAZL, AKR1D1, RPS16, TCF21, WTIP, SPATA16, STRA8, HESX1, LHX4, IGF2, BABAM2, FBN3, PTPRO, CDY2B, ESR1

Gene set: Pseudohermaphroditism
